# negative regulation of cellular response to insulin stimulus

Organism: Macaca mulatta
Source: Gene Ontology annotations
Aspect: biological process
Evidence codes: IEA electronic annotation

Any process that stops, prevents or reduces the frequency, rate or extent of cellular response to insulin stimulus.

Genes annotated directly (1):
- APPL2 (adaptor protein, phosphotyrosine interacting with PH domain and leucine zipper 2): involved in, IEA

Further genes annotated to more specific terms (24):
- BLVRB (biliverdin reductase B)
- CUL7 (cullin 7)
- ENPP1 (ectonucleotide pyrophosphatase/phosphodiesterase 1)
- FBXW8 (F-box and WD repeat domain containing 8)
- GRB10 (growth factor receptor bound protein 10)
- GRB14 (growth factor receptor bound protein 14)
- INPP5K (inositol polyphosphate-5-phosphatase K)
- KANK1 (KN motif and ankyrin repeat domains 1)
- MSTN (myostatin)
- NCK1 (NCK adaptor protein 1)
- PID1 (phosphotyrosine interaction domain containing 1)
- PIP4K2A (phosphatidylinositol-5-phosphate 4-kinase type 2 alpha)
- PIP4K2B (phosphatidylinositol-5-phosphate 4-kinase type 2 beta)
- PIP4K2C (phosphatidylinositol-5-phosphate 4-kinase type 2 gamma)
- PRKCD (protein kinase C delta)
- PRKCQ (protein kinase C theta)
- PRKCZ (protein kinase C zeta)
- PTPRE (protein tyrosine phosphatase receptor type E)
- RBX1 (ring-box 1)
- RPS6KB1 (ribosomal protein S6 kinase B1)
- SLC27A4 (solute carrier family 27 member 4)
- TNS2 (tensin 2)
- TRIB3 (tribbles pseudokinase 3)
- UCN2 (urocortin 2)

Identifier: GO:1900077
Synonyms: down regulation of cellular response to insulin stimulus; down-regulation of cellular response to insulin stimulus; downregulation of cellular response to insulin stimulus
Parent terms: is a negative regulation of cellular process; is a negative regulation of response to stimulus; is a regulation of cellular response to insulin stimulus
Regulates: negatively regulates cellular response to insulin stimulus
Child terms with annotated genes: negative regulation of insulin receptor signaling pathway (24)
